Organism: Homo sapiens
Source: GeneSigDB
Tissue: Testicular
Study organism: Human
Platform: Custom cDNA Array
Source paper: PMID 15073113, Table61

Genes (10):
FASN GSTT1 HIC2 MYL1 PI4KA PLA2G2A RP5-1187M17.10 TCEAL9 TDRD9 VMP1

Signature: Testicular_Sugimura04_13genes
Table 6 Differentially expressed genes in late relapse yolk sac tumors *Fold change indicates late relapse yolk sac tumors have relatively higher or lower expression of this fold change compared to early relapse yolk sac tumors studied.
